Organism: Saccharomyces cerevisiae S288C
Source: Alliance of Genome Resources disease annotations
Evidence codes: IEA electronic annotation

Associated genes (1):
- MIP1 (DNA-directed DNA polymerase gamma MIP1): implicated via orthology, IEA based on PolG1 (Dme)

Disease: autosomal dominant progressive external ophthalmoplegia with mitochondrial DNA deletions 4
A chronic progressive external ophthalmoplegia that has material basis in heterozygous mutation in the POLG2 gene on chromosome 17q23.3.
Identifier: DOID:0111525
Synonyms: PEOA4; progressive external ophthalmoplegia, autosomal dominant 4
Parent terms: is a autosomal dominant disease; is a chronic progressive external ophthalmoplegia
